Cell type: Fibroblast, Choroid
Species: Mus musculus
Database: CellMarker 2.0
Cell Ontology: CL:0000057
Papers: Single-Cell RNA Sequencing Maps Endothelial Metabolic Plasticity in Pathological Angiogenesis. Cell metabolism 2020 (PMID 32268117)
Tissue: Choroid
Condition: normal

Marker genes (1):
- Col1a1 (collagen, type I, alpha 1): experiment (PMID 32268117)
